Organism: Xenopus tropicalis
Source: Gene Ontology annotations
Aspect: biological process
Evidence codes: IBA biological aspect of ancestor; ISS sequence or structural similarity

Genes annotated directly (3):
- c2cd3 (C2 calcium-dependent domain containing 3): acts upstream of or within, ISS | involved in, IBA
- tcp10l2 (t-complex 10 like 2): involved in, IBA
- wdr90 (WD repeat domain 90): acts upstream of or within, ISS

GO term: centriole elongation
The centrosome organization process by which a centriole increases in length as part of the process of replication.
Identifier: GO:0061511
Parent terms: is a cell cycle process; part of centriole replication
